# non-Hodgkin lymphoma

Organism: Homo sapiens
Source: Alliance of Genome Resources disease annotations
Evidence codes: IAGP association of genotype and phenotype; IDA direct assay; IEA electronic annotation; IEP expression pattern; IMP mutant phenotype

A lymphoma that is characterized as any kind of lymphoma except Hodgkin's lymphoma.

Associated genes (18):
- PON1 (paraoxonase 1): implicated, IAGP PMID:12139735
- MALT1 (MALT1 paracaspase): implicated, IAGP PMID:12560219
- CCND1 (cyclin D1): implicated, IAGP PMID:25169547
- EPHX1 (epoxide hydrolase 1): implicated, IAGP PMID:11406608
- CTLA4 (cytotoxic T-lymphocyte associated protein 4): implicated, IAGP PMID:15114591
- KMT2A (lysine methyltransferase 2A): implicated, IAGP PMID:8361504
- FCGR2A (Fc gamma receptor IIa): implicated, IAGP PMID:25850245
- CD40 (CD40 molecule): implicated, IMP PMID:19636010
- S1PR2 (sphingosine-1-phosphate receptor 2): implicated via orthology, IEA based on S1pr2 (Mmu)
- MTSS1 (MTSS I-BAR domain containing 1): implicated via orthology, IEA based on Mtss1 (Mmu)
- MTRR (5-methyltetrahydrofolate-homocysteine methyltransferase reductase): implicated, IAGP PMID:15159311
- TMEM260 (transmembrane protein 260): implicated, IAGP PMID:24831772
- ATR (ATR checkpoint kinase): implicated via orthology, IEA based on MEC1 (Sce)
- IGF2R (insulin like growth factor 2 receptor): marker, IEP PMID:29940770
- CD79B (CD79b molecule): implicated, IMP PMID:19633198
- ICAM1 (intercellular adhesion molecule 1): marker, IEP PMID:7686390
- ANXA7 (annexin A7): marker, IEP PMID:17708571
- GPX1 (glutathione peroxidase 1): implicated, IDA PMID:25016003

Associated genes: implicated, IAGP (5):
BCL10, CASP10, RAD54B, PRF1, RAD54L

Further genes annotated to more specific terms (186):
ABCB1, ABCG2, ABL1, ACE, AICDA, AKR1C3, ALB, APOE, ATP6V1B1, ATP6V1B2, B2M, BCL11A, BCL2, BCL2L10, BCL2L2, BCL6, BIRC3, BRD2, BTK, CALR, CARD11, CBL, CBX7, CCDC50, CCL20,
CCL26, CCN1, CCND2, CCND3, CCR6, CD163, CD22, CD274, CD40LG, CD46, CD68, CD80, CD86, CDKN1A, CDKN2A, CDKN2B, CFHR1, CHI3L1, CLU, CNTN2, CXCR4, CYP1A1, CYP2C19, CYP3A5, DICER1,
DIS3, DKC1, DNMT3A, DNMT3B, DOT1L, DSG2, ENG, ERCC1, ERCC2, EXOSC2, EZH2, F13A1, F3, FAS, FASLG, FCGR3A, FGFR1, FGG, FLT3, FLT3LG, FOXP3, FTO, GNAS, GPX3, GSTM1,
GSTP1, GSTT1, H19, HAVCR2, HFE, HIF1A, HK1, HLA-DQA1, HLA-DQB1, HMGA1, IER3, IFNG, IKZF1, IL10, IL18, IL1A, IL1B, IL1RN, IL21R, IL4, IL4R, IL5, IL6, IRF4, IRF8,
JAK1, JAK3, JUNB, KDM2B, KDSR, KRAS, LGALS1, LIG4, LYL1, MAF, MEFV, MET, MIR155, MIR17, MIR21, MIR23B, MIR320A, MKI67, MS4A1, MTHFR, MTR, MYB, MYC, MYD88, NBN,
NEFH, NFATC2, NFKBIA, NONO, NOTCH1, NOTCH2, NOX1, NQO1, NRAS, NUP98, PDGFRA, PECAM1, PF4, PHF6, PML, POLR1G, PRAME, PRDM1, RANBP2, RARRES1, RBP1, RC3H1, ROBO1, RPL10, RPL10L,
RPL11, RPL5, RRAGC, RRAGD, SDC1, SETD2, SMURF2, SOD2, SPARC, SPP1, STAT3, STAT4, STAT5A, TAL2, TCL1A, TERT, TFPI, TFRC, TGFB1, THBD, TLX1, TNF, TNFRSF10A, TNFRSF17, TNFSF13,
TP53, TYMS, VEGFA, VMA21, XDH, XPO5, XRCC1, XRCC3, XRCC4, XRCC5, ZEB2

Identifier: DOID:0060060
Synonyms: diffuse lymphoma; diffuse lymphomas; diffuse mixed cell lymphoma; diffuse mixed-cell lymphomas; diffuse mixed small and large cell lymphoma; Diffuse Small Cleaved Cell Lymphoma
Parent terms: is a lymphoma
Child terms with annotated genes: T-cell non-Hodgkin lymphoma (62); B-cell lymphoma (153)
